Pathway: Tyrosinemia Type I
Species: Homo sapiens
Database: PathWhiz, Enrichment Map gene sets
Identifier: PW000182

Genes (16):
ADH1A, ALDH3A1, AOC1, COMT, DBH, DCT, DDC, FAH, GOT1, GSTZ1, HAAO, HGD, MAOA, MIF, PNMT, TYR
